Verapamil
Homo sapiens, Enrichr library IDG Drug Targets 2022

Set type: protein targets of a drug or compound
Resource: https://drugcentral.org/

Genes (40):
ABCB1, ABCC1, ABCG2, ADRA1A, ADRA1B, ADRA1D, ADRA2A, AOX1, CA1, CACNA1C, CACNA1D, CACNA1H, CACNA1S, CHRM2, CYP3A4, DRD3, HCN4, HRH2, HTR1A, HTR2A, HTR2B, HTR2C, KCNA10, KCNA3, KCNA7,
KCNC2, KCNH2, KCNJ6, PGRMC1, SCN1A, SCN2A, SCN3A, SCN5A, SLC22A1, SLC22A2, SLC29A4, SLC6A4, TPCN1, TPCN2, TSPO
